Set: Hereditary central diabetes insipidus ORPHA:30925
Species: Homo sapiens
Database: Enrichr library Orphanet Augmented 2021
Set type: genes associated with a disease
Resource: http://www.orphadata.org/

Genes (101):
AC006033 AC010731 AC092646 AHSP AIF1 ALKBH7 ARMH1 ASGR2 AVP AVPR1B AZU1 C11orf21 C19orf84 C1QTNF4 CALHM6 CCDC42 CCS CD244 CD52 CD7 CEBPE CHST13 CLC CRHBP CRYGD
CRYGFP DNAJC4 DNTT DPEP3 DYTN ELANE FAM117A FAM30B FAM30C FCER1A FGF16 GATA1 GP9 HBD HCRT HCST HDC ICAM3 IFNL4 IGHJ1P IGHJ2P IGLL1 ITGA2B JUND KCNK17
KLF1 LIMD2 LINGO3 LKAAEAR1 LTC4S LYL1 MATK MFNG MOS MPL MPO MS4A3 MSX2P1 NAALADL1 NFE2 NKG7 OR14L1 OSM OXT PDE6G PF4 PKLR POMC PRG2 PRG3
PRSS57 PRTN3 PTPRCAP RASGRP2 RETN RNASE2 RNASE3 RPS2P52 S1PR4 SMIM1 SMIM24 SPI1 SPINK2 SPNS3 SUSD3 TAL1 TFR2 TMIGD2 TNFRSF4 TPSD1 TRAPPC6A TRPC2 TSPAN32 UTF1 VPREB1
ZDHHC19
